Wilson-Turner syndrome
Caenorhabditis elegans, Alliance of Genome Resources disease annotations

A syndromic X-linked intellectual disability characterized by intellectual disability, truncal obesity, gynecomastia, hypogonadism, dysmorphic facial features, and short stature that has material basis in hemizygous mutation in the LAS1L gene on chromosome Xq12.

Identifier: DOID:0060814
Synonyms: LAS1L-RELATED CONDITION; MRXS6; MRXSWT; syndromic X-linked intellectual developmental disorder, Wilson-Turner type; syndromic X-linked mental retardation 6; Wilson Turner mental retardation syndrome
Parent terms: is a syndromic X-linked intellectual disability; is a X-linked recessive disease; is a gynecomastia; is a syndrome; is a obesity
Evidence codes: IEA electronic annotation

Associated genes (1):
- Y6B3B.9 (C2H2-type domain-containing protein;TRAM domain-containing protein): implicated via orthology, IEA based on LAS1 (Sce), LAS1L (Hsa)
